Organism: Homo sapiens
Source: Harmonizome dataset Achilles Cell Line Gene Essentiality Profiles
Set type: cell line
Association: gene-cell line associations by sensitivity of cell line to gene knockdown
Measurement: relative cell proliferation

Increased fitness (304):
NCS1, APOC3, CYP8B1, PCDH11X, MGAT2, FMNL1, ARCN1, ATP6V0E1, EIF2D, CTRL, ZNFX1, LPAR4, METTL4, ELOC, LTBR, ENAH, MDC1, RASA1, ADNP, SGO1, PCDHA13, KRT8, ZBTB22, ST8SIA2, OR12D3,
PCLO, BPNT2, ANAPC16, AFF4, HARS2, OR8S1, KCNH7, HACL1, DGKH, TUBA3C, AGTR1, NDUFC2-KCTD14, PCDHAC1, EFHB, CYP2B6, MMP14, PCDHA10, ROBO3, GFPT1, STARD8, MAP2, OR2L3, MAPKBP1, RC3H2, PLSCR2,
POT1, CHD2, PHF5A, APEX1, BATF2, ZNF626, FAHD1, IFNA17, CCNDBP1, IL20, DCST1, CALU, EIF3E, RFX1, SON, MSC, TPM3, DDOST, PDCD4, ZNF793, COPB2, IFNAR1, MDM4, TXNDC15, CCNJ,
POMGNT1, PGF, LIMS1, IRF8, STX5, LEO1, PRKCI, NDUFV2, PZP, CYP26B1, INSR, ALDH8A1, ATP1A2, IFNA7, PCDHA11, INPP5F, ZBTB26, IL7, FCGR2C, H4C5, IL6R, DNAI1, SPOCK1, CHRNG, TRIP10,
ZNF449, PTCH1, P2RX7, PCDHA6, SIM2, SLC28A2, PPM1D, TRIM23, ZHX2, WDR11, NUP155, CUL9, TUBB8, CXCL6, NRG1, DICER1, ADORA3, IRF2BPL, APAF1, CYP27C1, PEX12, SCYL3, NUP214, TONSL, CDO1,
H3C1, HLA-DQA1, F3, SKA2, IRF6, RNF40, LDHA, PPARGC1B, CCL21, IFNA10, POLR2G, BMP2K, NFKBIA, SLC35F2, MPO, IFNA4, FUS, AK3, SPIB, ZNF398, PTDSS2, PLA2G6, KRT7, SMPDL3A, SLC17A5,
IL25, USF2, TAS2R14, HAND2, NR1H4, ADGRF1, ADGRG6, CYLD, ZNF320, UBA3, FBP2, SPRYD7, SLC1A7, MADD, IL1RAP, SLC9A8, GATAD1, PPARD, THRB, ZNF620, FCER1A, HMMR, TRPC3, PLSCR1, SYT11,
TNFAIP8, POLDIP3, CRLF3, DCLRE1B, FOXI1, CPPED1, SLC6A18, ILK, CD84, DNASE2B, NEFL, HMOX2, SOCS4, PLCB4, ZNF813, TATDN2, NFIB, TRPM5, MS4A4A, NAMPT, DHX36, MRM3, ESPL1, VHLL, GABRB2,
ZNF100, JMJD7-PLA2G4B, SLC16A14, ZNF91, B3GNT2, RNF141, RASL10B, LAMA2, PFDN1, NXF1, USP49, TAS2R60, SEPHS1, CBS, MCTP2, TAS2R50, ALAS1, KHDRBS1, FGD1, NLN, USP1, KIF20A, EPS15, HTR4, TMEFF2,
OPN4, TNFRSF19, USPL1, OR56B1, FAT4, BATF, EFCAB3, PLRG1, CENPN, ELP3, SLC2A4, CNTRL, USP6, ECEL1, PGD, ATP6V1D, CD79A, CTSB, ST3GAL1, TM9SF3, SIRT3, R3HDM2, CD207, TRIM68, PLCB2,
PIR-FIGF, AKNA, ALG13, PRB4, TRAF3, BRD2, F11R, PLAAT1, CCL26, PDAP1, B4GALNT4, ACTR6, MAP2K4, DCLRE1C, GUCY1B2, C8A, COX7C, ZNF275, ALG6, COPA, RAB11FIP4, RTEL1-TNFRSF6B, TAF8, MOB4, GK,
GUCY1A2, CYP1A2, GAMT, IDH3B, AKAP3, EHHADH, RASSF2, MCM4, SLC15A4, ABCA7, DGCR2, MICAL3, SLC35E1, NCAPD2, TRIP13, USP32, ZNF208, GCM1, PDCL3, KDM3A, KCNJ8, CDH6, ZNF566, ZNF138, HCN1,
THPO, SLC25A40, ZMYM1, NRIP3

Decreased fitness (329):
FARS2 SLX9 AGPS PRKAB2 HSF1 RUVBL2 THOP1 IMP4 PLPPR2 PHB1 ZFP62 CCDC71 WARS1 RIT1 ECE1 ADCK1 RPL23A POLR3B TRIM49 PSMA6 ZNF57 SPEN CALML4 XPOT DDX24
COXFA4L2 RNF138 RPE PPP1R7 PSMA3 CHFR LONP1 PTGS1 ADAMTS18 ATP6V1E2 MRPS21 FGFR1 CNGB3 DOCK2 MED12 ZNF585A SLC28A1 GCH1 TAS2R9 PRDM16 OXSR1 H2AC20 TPCN2 ZBTB33 H3C4
TFG CLPB SIRT1 FKBP1A CACNA1F CHST14 UBE2J2 RPL37 FASN UQCRC1 FOXD4L4 BAG2 SOX6 CALML3 SCAP OLIG3 HLA-DRB5 PPWD1 CHST1 PSMD2 LARS1 PRSS30P DNAJA3 ALDH1B1 SF3B1
EBF2 CSF2 ZNF432 PHKG1 KLRA1P MYF6 H2AC25 U2AF2 SNAPC3 NDOR1 ESX1 H4C9 PTGER3 POLG2 IDE RFC4 KARS1 MTMR14 AQR BCS1L ADSS1 NME7 RNASEH2A PRPF31 EIF3G
CPSF1 SLC6A4 ALG10B PMPCB PITRM1 ZNF490 H2AC11 SGCE CLK2P1 U2AF1 ZNF267 DHX38 GHSR ADGRE3 NDUFA1 LOXL4 H2AC12 TSC22D4 RPS4X MYBL2 ATP5PD IMMP2L MTA1 RSPRY1 HNRNPA0
MXD3 PTGER1 DUSP22 GATA6 IL18 MTRR FNTA CRX TIMM50 LOC729739 PREB HELLS H2AC8 SYT9 H2AC7 TRPM2 CDA ADSS2 TCEA3 LBP PTGDS C1RL WFDC12 CP CLDN8
OGDH CYP3A4 DEFA3 KDM4A CRKL KIR2DS1 YME1L1 ABLIM3 MEX3B HNRNPU IL3RA CALML5 MAPKAPK5 UBA2 ZRANB2 H2AC16 RPTOR GTPBP3 ERF PRSS12 ZMAT2 RNF149 LOC100508408 FGD5 UCK2
UNKL CKS2 OTUD7A GSK3A SLITRK5 RAB11FIP5 USP40 LAMA3 NPHP4 TMPRSS4 RPS13 CYBRD1 IRGC RAB17 CRNN SUPV3L1 BRMS1 LRSAM1 CX3CL1 ELAC2 PRODH PUF60 OSR2 KCNG4 H2AC4
PPIE OC90 MTCH2 EXOC2 MTMR1 NEDD8 MAP2K3 SLC12A3 CACNG4 CCND1 H3C7 PDGFRA SLC28A3 CBL MEF2C UBAP1 MICAL2 PPP4R1L CELA2B KCNE2 KIR2DS5 HYOU1 RAX L3MBTL2 NR1H2
FGF21 MRPL12 P2RY8 CDK18 RPL7 HNF4G TMPRSS11B SLC22A12 ZNF496 TEAD2 G6PC2 NOCT APOM AMPD3 HSPD1 RPS11 ZNF800 CANX COX6A1 RAD9A CD200R1 COBL TUBG1 RAD52 DKC1
GNB1L CBR3 MCM5 CHRNA4 SIN3B RAB22A TRIM25 UCN CD4 CXCL16 EFCAB11 SEMA6D BMP2 ISY1-RAB43 KLK12 DAG1 ADORA1 PTPN6 CAMK1 RBM17 LILRA2 OXSM NUTF2 RAP2C NUCLEOLIN
SKAP1 S100A6 HTR7 LOC650157 MST1R ATF7 DHX37 ANXA3 ZNF454 LRP1B RNPS1 SLC16A12 PCDHB9 DPP7 RPS19 PECAM1 CSK PKD2L2 PIK3CA PGP CERT1 SLC39A13 SLC39A5 PHF11 RXRG
KHSRP AFG3L2 EMD NECTIN2 CLDN14 NPTN ARL1 CD209 PRKX ART5 LYVE1 ADPRHL1 PLA2G2A AFG3L1P NOTCH2 NR2F6 CACNA1I MGAT3 NDUFS1 ERBIN CENPF ALG12 CYP2W1 NUP205 ARL2-SNX15
HECTD2 MORC3 PPP1R3A EPHA6

Set: DLD1
Human colon adenocarcinoma established from a colorectal adenocarcinoma. (BRENDA Tissue and Enzyme Source Ontology, BTO_0000391)
